Organism: Candida albicans SC5314
Source: Gene Ontology annotations
Aspect: molecular function
Evidence codes: IBA biological aspect of ancestor; IGI genetic interaction; IMP mutant phenotype

Genes annotated directly (1):
- ERG27 (3-keto-steroid reductase): enables, IGI with SGD:S000004090 PMID:15552648; IMP PMID:15552648; IBA

GO term: 3-beta-hydroxysteroid 3-dehydrogenase (NADP+) activity
Catalysis of the reaction: a 3-betahydroxyl sterol + NADP+ = a 3-oxosterol sterol + NADPH + H+.
Identifier: GO:0000253
Synonyms: 3-keto sterol reductase activity; 3-keto-steroid reductase activity
Parent terms: is a steroid dehydrogenase activity, acting on the CH-OH group of donors, NAD or NADP as acceptor
